Organism: Rattus norvegicus
Source: Rat Genome Database disease ontology annotations
Evidence codes: ISO sequence orthology

Genes annotated directly (52):
- Apoe (apolipoprotein E): ISO from ClinVar PMID:25741868
- Bach2 (BACH transcriptional regulator 2): ISO from CTD PMID:22561518
- C3 (complement C3): ISO PMID:12121667
- C4a (complement C4A (Rodgers blood group)): ISO PMID:21943165
- Casp7 (caspase 7): ISO from CTD PMID:22561518
- Cat (catalase): ISO PMID:19439879 | susceptibility, ISO PMID:20613769
- Ccr6 (C-C motif chemokine receptor 6): ISO from CTD PMID:20526340
- Cd44 (CD44 molecule): ISO from CTD PMID:22561518
- Cd80 (Cd80 molecule): ISO from CTD PMID:22561518
- Clnk (cytokine-dependent hematopoietic cell linker): ISO from CTD PMID:22561518
- Clu (clusterin): ISO PMID:7558712
- Col17a1 (collagen type XVII alpha 1 chain): ISO from ClinVar PMID:25741868
- Comt (catechol-O-methyltransferase): ISO PMID:19112571
- Ctla4 (cytotoxic T-lymphocyte-associated protein 4): ISO PMID:15649153 | susceptibility, ISO PMID:19129082; ISO PMID:21794098
- Esr1 (estrogen receptor 1): susceptibility, ISO PMID:15381239
- Foxd3 (forkhead box D3): susceptibility, ISO from OMIM
- Foxp1 (forkhead box P1): ISO from CTD PMID:20526340
- Hgf (hepatocyte growth factor): treatment, ISO PMID:16117796
- Hspa1a (heat shock protein family A (Hsp70) member 1A): treatment, ISO PMID:23447019
- Hspa1b (heat shock protein family A (Hsp70) member 1B): treatment, ISO PMID:23447019
- Ifih1 (interferon induced with helicase C domain 1): ISO from CTD PMID:22561518
- Ifng (interferon gamma): onset, ISO PMID:23777204 | susceptibility, ISO PMID:23777204
- Ikzf4 (IKAROS family zinc finger 4): ISO from CTD PMID:22561518
- Il13 (interleukin 13): treatment, ISO PMID:23680073
- Il17a (interleukin 17A): ISO PMID:22342018
- Il1a (interleukin 1 alpha): ISO PMID:16911396; ISO from CTD PMID:28836394
- Il2 (interleukin 2): ISO PMID:22342018
- Il4 (interleukin 4): ISO PMID:22342018
- Kdm6a (lysine demethylase 6A): ISO from ClinVar
- Mbl2 (mannose binding lectin 2): susceptibility, ISO PMID:17337399
- Mc1r (melanocortin 1 receptor): ISO from CTD PMID:22561518
- Nfe2l2 (NFE2 like bZIP transcription factor 2): ISO from CTD PMID:28836394
- Nfkb2 (nuclear factor kappa B subunit 2): ISO from ClinVar PMID:25741868
- Nlrp1a (NLR family, pyrin domain containing 1A): ISO from OMIM; ISO from ClinVar PMID:25741868
- Pik3r1 (phosphoinositide-3-kinase regulatory subunit 1): ISO from CTD PMID:28836394
- Psmb9 (proteasome 20S subunit beta 9): ISO PMID:14551602
- Ptpn22 (protein tyrosine phosphatase, non-receptor type 22): ISO PMID:16015369; ISO PMID:18426414
- Rnaseh2a (ribonuclease H2, subunit A): ISO from ClinVar PMID:17846997
- Rnu6atac (RNA, U6atac small nuclear): ISO from ClinVar PMID:25741868
- RT1-Ba (RT1 class II, locus Ba): susceptibility, ISO PMID:16409268
- RT1-Bb (RT1 class II, locus Bb): ISO PMID:16420246 | susceptibility, ISO PMID:9653015
- RT1-Db1 (RT1 class II, locus Db1): ISO PMID:16420246 | susceptibility, ISO PMID:9653015
- Sh2b3 (SH2B adaptor protein 3): ISO from CTD PMID:22561518
- Sla (src-like adaptor): ISO from CTD PMID:22561518
- Sod2 (superoxide dismutase 2): disease progression, ISO PMID:24036105
- Tgfb1 (transforming growth factor, beta 1): ISO PMID:22342018
- Tlr2 (toll-like receptor 2): susceptibility, ISO PMID:22429552
- Tlr4 (toll-like receptor 4): susceptibility, ISO PMID:22429552
- Tnf (tumor necrosis factor): ISO PMID:16911396; ISO from CTD PMID:28836394
- Tob2 (transducer of ERBB2, 2): ISO from CTD PMID:22561518
- Tyr (tyrosinase): ISO PMID:22834951 | severity, ISO PMID:8697641
- Vdr (vitamin D receptor): ISO PMID:22738935; ISO PMID:22762534

Shown not to apply (6):
- Cat : no association, ISO PMID:23868633
- Comt : no association, ISO PMID:24915010
- Ctla4 : no association, ISO PMID:18200060
- Esr1 : no association, ISO PMID:15381239
- Mbl2 : no association, ISO PMID:19416237
- Vdr : no association, ISO PMID:22762534

Further genes annotated to more specific terms (1):
- Dstyk (dual serine/threonine and tyrosine protein kinase)

Disease: vitiligo
An autoimmune disease that causes depigmentation of patches of skin resulting from loss of function or death of melanoctyes.
Identifier: DOID:12306
Synonyms: SLEV1; vitiligo-related systemic lupus erythematosus; VTLG
Parent terms: is a autoimmune disease of skin and connective tissue; is a Hypopigmentation
Child terms with annotated genes: hereditary spastic paraplegia 23 (1)
